microRNA set: Myod1
Species: Mus musculus
Database: miEAA, TransmiR Transcription factors precursor

microRNAs (473):
mmu-mir-3104, mmu-mir-6911, mmu-mir-687, mmu-mir-6406, mmu-mir-1943, mmu-mir-7064, mmu-mir-7213, mmu-mir-882, mmu-mir-6398, mmu-mir-181d, mmu-mir-106b, mmu-mir-342, mmu-mir-876, mmu-mir-3058, mmu-mir-711, mmu-mir-6416, mmu-mir-6897, mmu-mir-6968, mmu-mir-5615-1, mmu-mir-693, mmu-mir-7026, mmu-mir-101c, mmu-mir-568, mmu-mir-338, mmu-mir-138-2,
mmu-mir-1192, mmu-mir-7074, mmu-mir-330, mmu-mir-7659, mmu-mir-6999, mmu-mir-207, mmu-mir-6540, mmu-mir-6952, mmu-mir-9768, mmu-mir-1955, mmu-mir-12205, mmu-mir-1190, mmu-mir-124-1, mmu-mir-6940, mmu-mir-133a-1, mmu-mir-7687, mmu-mir-703, mmu-mir-713, mmu-mir-6402, mmu-mir-7219, mmu-mir-6366, mmu-mir-129-2, mmu-mir-677, mmu-mir-145a, mmu-mir-1249,
mmu-mir-7004, mmu-mir-7689, mmu-mir-187, mmu-mir-431, mmu-mir-705, mmu-mir-678, mmu-mir-12181, mmu-mir-1933, mmu-mir-7005, mmu-mir-210, mmu-mir-124-3, mmu-mir-122b, mmu-mir-8114, mmu-mir-8120, mmu-mir-3473a, mmu-mir-1958, mmu-mir-667, mmu-mir-6345, mmu-mir-1966, mmu-mir-8106, mmu-mir-5112, mmu-mir-7052, mmu-mir-341, mmu-mir-6371, mmu-mir-1a-1,
mmu-mir-3071, mmu-mir-763, mmu-mir-6984, mmu-mir-6974, mmu-mir-12194, mmu-mir-127, mmu-mir-3073b, mmu-mir-1950, mmu-mir-7018, mmu-mir-6912, mmu-mir-1947, mmu-mir-19a, mmu-mir-296, mmu-mir-7071, mmu-mir-501, mmu-mir-32, mmu-mir-7669, mmu-mir-2139, mmu-mir-28c, mmu-mir-7029, mmu-mir-719, mmu-mir-17, mmu-mir-28a, mmu-mir-877, mmu-mir-3084-1,
mmu-mir-6541, mmu-mir-7115, mmu-mir-3569, mmu-mir-101b, mmu-mir-1956, mmu-mir-7066, mmu-mir-3108, mmu-mir-3083b, mmu-mir-7653, mmu-mir-1843b, mmu-mir-7085, mmu-mir-7676-2, mmu-mir-6977, mmu-mir-128-1, mmu-mir-6958, mmu-mir-5615-2, mmu-mir-7057, mmu-mir-7012, mmu-mir-7214, mmu-mir-6969, mmu-mir-6962, mmu-mir-3154, mmu-mir-1981, mmu-mir-30e, mmu-mir-6990,
mmu-mir-8108, mmu-mir-339, mmu-mir-6943, mmu-mir-704, mmu-mir-103-2, mmu-mir-6967-1, mmu-mir-7000, mmu-mir-490, mmu-mir-7013, mmu-mir-29b-2, mmu-mir-7654, mmu-mir-7024, mmu-mir-1306, mmu-mir-6769b, mmu-mir-1902, mmu-mir-449a, mmu-mir-7666, mmu-mir-6340, mmu-mir-5121, mmu-mir-298, mmu-mir-7042, mmu-mir-8104, mmu-mir-5619, mmu-let-7b, mmu-mir-5131,
mmu-mir-7220, mmu-mir-7003, mmu-mir-199b, mmu-mir-12197, mmu-mir-6920, mmu-mir-709, mmu-mir-582, mmu-mir-7681, mmu-mir-449c, mmu-mir-1938, mmu-mir-1892, mmu-mir-6956, mmu-mir-5617, mmu-mir-5621, mmu-mir-7062, mmu-mir-190a, mmu-mir-500, mmu-mir-7035, mmu-mir-6948, mmu-mir-6965, mmu-mir-331, mmu-mir-7651, mmu-mir-7044, mmu-mir-5618, mmu-mir-3099,
mmu-mir-5709, mmu-mir-6931, mmu-mir-1843a, mmu-mir-3083, mmu-mir-706, mmu-mir-6926, mmu-mir-3474, mmu-mir-148b, mmu-mir-7023, mmu-mir-6394, mmu-mir-721, mmu-mir-5624, mmu-mir-7046, mmu-mir-654, mmu-mir-1946b, mmu-mir-188, mmu-mir-93, mmu-mir-6910, mmu-mir-6902, mmu-mir-491, mmu-mir-675, mmu-mir-3078, mmu-mir-124-2, mmu-mir-181a-2, mmu-mir-12179,
mmu-mir-6959, mmu-mir-8097, mmu-mir-466f-4, mmu-mir-7015, mmu-mir-136, mmu-mir-3971, mmu-mir-6988, mmu-mir-6385, mmu-mir-6973b, mmu-let-7c-2, mmu-mir-7083, mmu-mir-874, mmu-mir-7019, mmu-mir-7667, mmu-mir-8091, mmu-mir-449b, mmu-mir-1941, mmu-mir-8093, mmu-mir-1967, mmu-mir-692-1, mmu-mir-8095, mmu-mir-133b, mmu-mir-7001, mmu-mir-7067, mmu-mir-29c,
mmu-mir-100, mmu-mir-20a, mmu-mir-466q, mmu-mir-181b-2, mmu-mir-7670, mmu-mir-1951, mmu-mir-301a, mmu-mir-671, mmu-mir-1224, mmu-mir-6954, mmu-mir-3960, mmu-mir-7037, mmu-mir-7068, mmu-mir-7017, mmu-mir-133a-2, mmu-mir-6951, mmu-mir-6369, mmu-mir-12186, mmu-mir-8107, mmu-mir-7077, mmu-mir-6363, mmu-mir-1963, mmu-mir-103-1, mmu-let-7a-2, mmu-mir-5134,
mmu-mir-546, mmu-mir-5104b, mmu-mir-208b, mmu-mir-1291, mmu-mir-7235, mmu-mir-3112, mmu-mir-6896, mmu-mir-6901, mmu-mir-7240, mmu-mir-6955, mmu-mir-6374, mmu-mir-30c-1, mmu-mir-183, mmu-mir-6976, mmu-mir-1903, mmu-mir-378a, mmu-mir-5113, mmu-mir-7061, mmu-mir-7055, mmu-mir-3105, mmu-mir-1907, mmu-mir-26a-2, mmu-mir-21c, mmu-mir-128-2, mmu-mir-6347,
mmu-mir-1901, mmu-mir-370, mmu-mir-7025, mmu-mir-7020, mmu-mir-12188, mmu-mir-3620, mmu-mir-7648, mmu-mir-6991, mmu-mir-691, mmu-mir-6391, mmu-mir-2861, mmu-mir-425, mmu-mir-7032, mmu-mir-7065, mmu-mir-8103, mmu-mir-434, mmu-mir-5046, mmu-mir-6387, mmu-mir-7088, mmu-mir-7009, mmu-mir-6995, mmu-mir-8118, mmu-mir-26a-1, mmu-mir-7078, mmu-mir-6367,
mmu-mir-700, mmu-mir-7672, mmu-mir-10a, mmu-mir-376b, mmu-mir-3544, mmu-mir-761, mmu-mir-6987, mmu-mir-5616, mmu-mir-6950, mmu-mir-7040, mmu-mir-6917, mmu-mir-8119, mmu-mir-7093, mmu-mir-12185, mmu-mir-6356, mmu-mir-181c, mmu-mir-3967, mmu-mir-5100, mmu-mir-137, mmu-mir-12191, mmu-mir-6996, mmu-mir-185, mmu-mir-7226, mmu-mir-770, mmu-mir-5125,
mmu-mir-6997, mmu-mir-7656, mmu-mir-7091, mmu-mir-125b-1, mmu-mir-1188, mmu-mir-3100, mmu-mir-7045, mmu-mir-7658, mmu-mir-7036b, mmu-mir-139, mmu-mir-3092, mmu-mir-7671, mmu-mir-18a, mmu-mir-1928, mmu-mir-433, mmu-mir-1964, mmu-mir-6908, mmu-mir-7080, mmu-mir-325, mmu-mir-3473g, mmu-mir-7b, mmu-mir-718, mmu-mir-196a-1, mmu-mir-1968, mmu-mir-214,
mmu-mir-5620, mmu-mir-7243, mmu-mir-7233, mmu-mir-3075, mmu-mir-7081, mmu-mir-686, mmu-mir-340, mmu-mir-7031, mmu-mir-10b, mmu-mir-3095, mmu-mir-6403, mmu-mir-199a-2, mmu-mir-376a, mmu-mir-697, mmu-mir-8111, mmu-mir-8113, mmu-mir-592, mmu-mir-1a-2, mmu-mir-345, mmu-mir-151, mmu-mir-7116, mmu-mir-378c, mmu-mir-7076, mmu-mir-300, mmu-mir-6929,
mmu-mir-7027, mmu-mir-6905, mmu-mir-12180, mmu-mir-96, mmu-mir-5129, mmu-mir-7087, mmu-mir-206, mmu-mir-7660, mmu-mir-7118, mmu-mir-1906-1, mmu-mir-486a, mmu-mir-6236, mmu-mir-694, mmu-mir-7680, mmu-mir-7676-1, mmu-mir-6927, mmu-mir-7084, mmu-mir-3067, mmu-mir-3089, mmu-mir-191, mmu-mir-7014, mmu-mir-1b, mmu-mir-760, mmu-mir-143, mmu-mir-499,
mmu-mir-8116, mmu-mir-3097, mmu-mir-6921, mmu-mir-3074-2, mmu-mir-12201, mmu-mir-7650, mmu-mir-12196, mmu-mir-7675, mmu-mir-6982, mmu-mir-762, mmu-mir-7212, mmu-mir-7047, mmu-mir-7090, mmu-mir-33, mmu-mir-126a, mmu-mir-3087, mmu-mir-1191b, mmu-mir-5120, mmu-mir-7688, mmu-mir-6994, mmu-mir-3572, mmu-mir-6923, mmu-mir-6937, mmu-mir-532, mmu-mir-219a-1,
mmu-mir-7647, mmu-mir-92a-1, mmu-mir-7089, mmu-mir-376c, mmu-mir-6407, mmu-mir-6919, mmu-mir-1904, mmu-mir-140, mmu-mir-1945, mmu-mir-3060, mmu-mir-7685, mmu-mir-3076, mmu-mir-22, mmu-mir-6916, mmu-mir-6907, mmu-mir-6953, mmu-mir-6944, mmu-mir-7662, mmu-mir-8102, mmu-mir-3966, mmu-mir-350, mmu-mir-7021, mmu-mir-692-2, mmu-mir-6922, mmu-mir-5132,
mmu-mir-148a, mmu-mir-7677, mmu-mir-6933, mmu-mir-182, mmu-mir-6352, mmu-mir-19b-1, mmu-mir-676, mmu-mir-6383, mmu-mir-3082, mmu-mir-6998, mmu-mir-3618, mmu-mir-25, mmu-mir-5126, mmu-mir-7039, mmu-mir-432, mmu-mir-5623, mmu-mir-7117, mmu-mir-190b, mmu-mir-1953, mmu-mir-3473c, mmu-mir-362, mmu-mir-6399, mmu-mir-7663
